response to oxygen levels
Escherichia coli K-12, Gene Ontology annotations

Any process that results in a change in state or activity of a cell or an organism (in terms of movement, secretion, enzyme production, gene expression, etc.) as a result of a stimulus reflecting the presence, absence, or concentration of oxygen.

Identifier: GO:0070482
Parent terms: is a response to abiotic stimulus
Child terms with annotated genes: response to decreased oxygen levels (3); cellular response to oxygen levels (5)
Aspect: biological process
Evidence codes: IDA direct assay; IMP mutant phenotype

Genes annotated directly (3):
- arcB (sensor histidine kinase ArcB): acts upstream of or within, IDA PMID:15326287; IDA PMID:2644240
- dosC (diguanylate cyclase DosC): involved in, IDA PMID:19764732
- dosP (oxygen-sensing c-di-GMP phosphodiesterase DosP): acts upstream of or within, IMP PMID:16166529 | involved in, IDA PMID:19764732

Complexes and other annotated entities (1):
- dosPC diguanylate cyclase/c-di-GMP phosphodiesterase complex: involved in, IDA PMID:19764732

Further genes annotated to more specific terms (5):
- appA (periplasmic phosphoanhydride phosphatase/multiple inositol-polyphosphate phosphatase)
- cydH (cytochrome bd-I accessory subunit CydH)
- pdeF (cyclic di-GMP phosphodiesterase PdeF)
- ybdM (ParB-like nuclease domain-containing protein YbdM)
- ybdN (putative PAPS reductase/DUF3440 domain-containing protein YbdN)
